Organism: Homo sapiens
Source: ChEA3 tissue library, heart
Content: genes co-expressed with the factor in samples of this tissue

Co-expressed genes (300):
SMAD5, INTS2, RANBP2, STAG1, MLH3, SETX, ZNF644, WDR35, LRP6, ICE1, AASDH, HECTD1, NUP58, ZNF451, APC, ZMYM1, VPS54, ATF2, PDS5B, PIK3R4, ZBTB6, FAM135A, ERCC6L2, RAPGEF6, PDZD8,
MAN1A2, MIB1, BDP1, TNKS, MANEA, MKLN1, ANGEL2, LIN7C, CDKAL1, TPP2, TASOR, PANK3, ZBTB33, ARFGEF1, AHCTF1, DENND4C, NUFIP2, GPATCH2, MAP3K2, CMTR2, SENP5, ZNF426, CCNT2, SRBD1, CEP350,
EXOC5, RBAK, ARHGAP12, IFT88, ICE2, LIN54, ZNF480, ZNF507, ZNF606, DCLRE1A, SELENOI, RBM27, ZBTB34, BMPR1A, NBN, NBAS, ZFYVE16, ZNF776, LTN1, RLF, STYX, EPC2, ADGRL2, TMED8, ATP11B,
ZNF510, VMA21, FOXN2, PALS1, KLHL15, MAGI3, ZBTB41, ZNF594, VCPIP1, WDR36, ZFX, CRNKL1, KLF12, ZFP62, ATF7IP, SLX4IP, NCBP1, BLTP3B, SP4, SF3B1, LATS1, CENPC, GDAP2, LRRC40, ZNF12,
GEN1, MED23, BTBD7, PIK3C3, GPSM2, SOCS4, MAPK8, ZNF623, THAP12, CEP192, TOP2B, WAPL, ZNF678, ZFYVE9, CEP162, JMJD1C, PIBF1, CAMSAP2, DDX6, ITCH, BIRC6, APAF1, TBL1XR1, ZDBF2, SACS,
FIGNL1, SIKE1, ARMC8, ZNF33A, MPHOSPH9, ETNK1, SWT1, SMARCAD1, TMTC3, AKAP11, SPG11, TBC1D31, FBXO34, SMAD2, ETAA1, PCM1, ZSCAN12, GPD2, REST, PYGO1, THUMPD1, ZNF501, CDK13, SLC30A6, TPR,
SCAF11, YOD1, PKN2, KIAA1586, CGGBP1, ATM, RNGTT, PTAR1, QSER1, PPP4R3A, ZMYM4, TBC1D32, KIAA1143, IKZF2, ZMYM5, PWWP2A, TRAPPC8, WDFY3, PIK3CA, UTP20, SLK, ZNF654, ATAD2B, PGBD2, PAN3,
ZDHHC17, POLR2B, KMT5B, STAM2, SETD2, TOPBP1, TP53BP1, RSBN1, GCFC2, KBTBD2, ZBTB10, TCF12, ZNF254, DYRK1A, POMK, TMEM33, ARID2, KIAA0825, MIER3, PDIK1L, UBE4A, ZCCHC4, NIPBL, UBR1, SPRED1,
COG3, KLHL9, WDR5B, MIS18BP1, FNIP1, ZNF780A, LIFR, PEX13, CSRNP3, CCDC88A, MSL2, AGPS, BLTP1, SRFBP1, CAPN7, SNX13, EXOC8, DYNC2H1, ZFR, NRIP1, ESCO1, DNAJC13, ZNF107, CHD6, PDE10A,
VIRMA, DPY19L1, SEPSECS, FEM1B, SKIC3, ZNF737, SCYL3, RFX3, ZW10, MTMR9, RASSF8, MYO9A, LMBR1, SCAF8, NR2C2, HACE1, RBL1, ATL2, U2SURP, DICER1, ZNF35, ZNF614, RBM26, SLC60A2, SPIN1,
USP1, OTULIN, UBN2, TUT4, N4BP2, BBS10, MTPAP, TMEM106B, STK3, ZBED6, CEP290, ZBTB44, ZNF268, SPATA7, GEMIN5, POFUT3, NUDT21, PRR14L, OSBPL8, ZNF627, ZNF823, ZC3H12C, MRPL42, ZNF138, ZNF772,
SEPTIN10, ANKRD17, VEZT, SMU1, GPBP1, SLC35F5, ELMOD2, RP11-526D8.11, ELF2, RANBP17, XRCC2, UBR5, ARHGAP5, MACF1, EFCAB7, TNPO1, OTUD3, IREB2, LNPK, ACTR8, MORC3, ZNF329, MPDZ, SKIL, CNTLN

Transcription factor: ZNF518B (zinc finger protein 518B)
